HESX1 (HESX homeobox 1)
Homo sapiens, RegNetwork

Targets (2):
- PROP1 (PROP paired-like homeobox 1)
- NCOR1 (nuclear receptor corepressor 1)
